Organism: Homo sapiens
Source: Harmonizome dataset PFOCR Pathway Figure Associations 2023
Set type: pathway

Genes (7):
PDK1, PTEN, TSC2, MLST8, RICTOR, RHEB, MTOR

Set: PMC2710138__F8
Feedback inhibition of the phosphatidylinositol 3–kinase (PI3K) pathway (Pathway Figure Optical Character Recognition, )
Study: PMC2710138
Link: https://pfocr.wikipathways.org/figures/PMC2710138__F8.html
